Set: hsa-miR-1915
Species: Homo sapiens
Database: Harmonizome dataset TargetScan Predicted Nonconserved microRNA Targets
Description: microRNA 1915. microRNAs (miRNAs) are short (20-24 nt) non-coding RNAs that are involved in post-transcriptional regulation of gene expression in multicellular organisms by affecting both the stability and translation of mRNAs. miRNAs are transcribed by RNA polymerase II as part of capped and polyadenylated primary transcripts (pri-miRNAs) that can be either protein-coding or non-coding. The primary transcript is cleaved by the Drosha ribonuclease III enzyme to produce an approximately 70-nt stem-loop precursor miRNA (pre-miRNA), which is further cleaved by the cytoplasmic Dicer ribonuclease to generate the mature miRNA and antisense miRNA star (miRNA*) products. The mature miRNA is incorporated into a RNA-induced silencing complex (RISC), which recognizes target mRNAs through imperfect base pairing with the miRNA and most commonly results in translational inhibition or destabilization of the target mRNA. The RefSeq represents the predicted microRNA stem-loop. [provided by RefSeq, Sep 2009] (NCBI Entrez Gene Database, 100302129)
Link: http://www.targetscan.org/cgi-bin/targetscan/vert_70/targetscan.cgi?mirg=hsa-miR-1915
Set type: microRNA
Association: target gene-microRNA associations predicted using nonconserved miRNA seed sequences
Measurement: association by computational motif search

Genes (926):
PRKCQ, SUSD2, NUP214, PTPN6, ZNF629, TMEM217, GLRA2, SYCP2L, EPS15L1, BTD, MRPS35, OTUD1, VAMP1, PTCHD1, SPTLC1, PNLIPRP3, GFUS, GPSM3, CD79A, SLA, RUBCNL, RAB31, SPRR2F, SPRR2D, ZNF483,
DEAF1, EGR4, SYNDIG1, DHX36, KLK5, SPRR2A, LIAT1, TEDC2, UROD, NEUROG2, BCL2L14, PCGF2, SNX15, SPRR2E, PMEL, URB2, APRG1, ZNF490, PRRT1, TRIM23, KIF13A, IL18RAP, LIN28A, FYRD1, HSPB7,
HHIPL2, SLC18A1, ZMYND12, GINS2, ZNF474, GJC3, VXN, PABPC1, LMAN2L, CNTN1, SHLD2, SLC5A5, GUF1, BTK, CNPPD1, RPGRIP1L, HNF1A, PREX2, LCE2B, ELOB, MAFF, RBM44, GRK6, HELZ2, KCNC1,
P2RX7, ABCA7, PIGL, DFFA, NAT14, DHX33, GUCA1B, TOR3A, KHDC1, CARHSP1, SAMD8, FXYD3, IL1RAPL1, SLITRK3, IL20RB, ARMH3, CCNK, ACTB, DGAT1, GTF2E2, CRAT, PDGFRB, LZTS1, GDF5, RABEP2,
GPR15LG, CTDSPL, EXOC3L2, PTAR1, IPPK, ZNF263, DIRAS2, CRCP, PEX10, SH3BP5L, PAX2, PAX3, RHO, SPRYD3, IKBKE, SERPINE1, BNC1, TIRAP, MISP, SIGLECL1, CACNG1, OCM2, COQ10B, YKT6, MRTFA,
SLC2A6, RPH3A, FBXL19, TEX44, MLN, EP400, RBBP8NL, OCM, DUSP19, DIO3, CCL2, RBM18, TGIF2, MEDAG, TRIM10, KIAA0319L, SYNGAP1, CA7, WASHC1, OR2H1, ARAF, SPIB, TMEM86A, HFE, ADPRS,
AKT3, DUSP26, LRRC59, UCP3, TMEM186, HMOX2, LSS, QSOX1, AVPI1, OAT, SPSB1, WDFY2, EPHX3, PCSK1N, ZNF660, SPATA46, TERT, VPS26B, NFKBIZ, SLC6A6, UBAP1, CENPF, PRMT2, DDX52, IFITM10,
SETD1B, CD109, FLT4, LCE1A, ENG, SEPHS1, SFRP5, EEPD1, MYPN, KCNN4, POLR3A, ABCA2, OTUB2, DCLRE1A, FLNC, SIGIRR, TRIM7, DHX37, TMEM229B, STRA13, SLC12A4, HEPN1, LCE1E, GON4L, RDH13,
FAM167A, PYCR1, MED10, RPRM, FXYD4, SEMA3B, YJU2B, ARHGEF2, C9orf72, NPTX2, NHERF2, MUC5B, IRAK1, PBXIP1, BORCS8, ADAMTS14, REXO4, TRIM11, SULT1C2, KLHDC8B, TOP6BL, FBLN5, SP7, TP53TG3C, TP53TG3B,
TK1, THPO, CD44, EPPIN, KCTD11, TBC1D22A, SLC24A4, SLC9A5, JPH1, PGF, POGLUT1, TMEM245, OLIG1, RPL13A, RAF1, CHAC1, ZNF576, LRCOL1, SNX18, TOR1B, RAB27B, CERS1, EPHA10, C2orf72, FAM107A,
TTC22, TMED9, DUSP13B, FNDC5, HDAC8, CDH16, SNX33, BAP1, MB, CYB5D2, CLEC18A, CLEC18C, TLCD5, TMEM132B, PPP1R26, NEURL1, GNA15, CLEC18B, MAU2, GOSR2, TMEM134, MICU1, CAPN5, GPT, IKBKG,
MUC13, GATAD1, ZNF528, TCN2, MUL1, SV2A, JUNB, ISY1, TDRD6, PARP14, PEX6, IL34, TRIM41, COL26A1, DOK3, TFR2, TRAPPC14, VAT1, CAPSL, FARP2, LOC100130357, POFUT2, ERVV-1, RTF2, RDH8,
GSTK1, ACTR1A, RFWD3, ISM2, TIMM13, RNF26, PWWP2B, ADRA2B, PHC2, FOXI2, PDCD1, ATG7, RBM38, LRRC20, HR, MXRA7, MCPH1, TOLLIP, TMEM47, MLST8, LRRC73, PRRT4, OTULIN, ATAT1, ARHGAP30,
EXOSC9, CD247, EXOC4, WSCD1, CDK16, H2AB1, RPP25, ZNF768, VPS36, PPIE, PPP1R12C, PADI3, MLXIPL, CEP164, P2RX2, ADCYAP1R1, ELL, ETV7, ARMC7, MEGF6, STUM, RASGRF1, LGI3, FGF4, MCRIP1,
PXDN, GMEB2, GPR107, H2AB3, DNASE1L1, PTPRS, PHF24, DACT3, TLX1, ATP1B4, SFXN5, RAB17, PEX14, FGF18, ACTN4, DUSP18, TMEM105, ZFAND2B, MACF1, TEKT4P2, C10orf105, CALML5, FAM131C, JPH4, TEC,
RNF112, OBSCN, MGAT5B, DAPK3, RHOF, ELOA, ICOSLG, COL23A1, MYCL, HYAL2, NAB2, GNAT1, PHETA2, PGPEP1, PTCH2, ALDH3A1, ANAPC11, BORCS6, STPG3, OSBPL9, LAMTOR1, CYP4F11, ZER1, DPYSL3, TPCN1,
MAPKAPK2, TSTD2, YPEL1, ZNF282, SYNGR1, SPRING1, TPBGL, SURF4, MAP3K14, NPDC1, PKP1, CD4, ARSB, RET, CDIP1, C12orf75, CCDC33, TMEM82, ANKRD34C, MYADML2, KCTD17, HEYL, F7, RHPN2, NAT9,
ACTN2, ICOS, BCR, FOXA1, PKDCC, ITGAL, CORO7, SBF1, SREBF2, PPIA, ZNF75D, XRCC3, CXXC1, STRADA, TCF3, MFNG, SANBR, PTPN9, FBRS, ICAM1, PPIL2, TMEM184A, CCL11, SORCS2, CCR6,
CYP26B1, SOCS4, RAB36, ZDHHC22, PHLDA3, NR2E1, ACBD4, ZBED1, CNN2, RUNX3, CCDC9, ZHX3, C8orf58, AHCY, SLC35E2A, PCDHA5, SHF, TRIM54, ACSS1, HYCC1, PLRG1, PCDHA8, PCDHA9, CALCOCO2, SMAD7,
CCNI2, RAB2B, TENT5B, NR1I2, TMEM250, CGN, ARSD, CNGA2, CCRL2, HDAC7, FGF19, SPRY4, MXI1, PCDHAC1, KCTD7, MGME1, KDM4C, COL8A2, PCDHAC2, FSCN1, JAKMIP3, ABR, SIRT3, RFX5, WDCP,
UNC13A, SH3GLB2, RBM20, RALGDS, MYO1C, TRAF4, CD274, PCDHA13, OVOL1, PCDHA12, SLC6A19, PCDHA11, PCDHA10, GORASP1, ALPI, FPR2, ACVR1B, CALN1, PEAK3, LEMD2, CPXM2, SMDT1, PCDHA4, PCDHA7, SLC8B1,
PCDHA6, ZKSCAN8, PCDHA1, PCDHA3, PCDHA2, JAML, RBMS2, SSTR5, EXTL3, PDK3, ASAP1, TRAPPC13, ECE1, AREL1, CRISP3, TFE3, FBXL18, EXD1, MYOCD, SLC7A8, ARVCF, PDE1B, CACNG2, NHLRC3, MBOAT1,
PAG1, CNTF, ESPNL, FZR1, TSEN15, BAIAP2, ADH1B, CADPS, RBM23, SSH1, ZBTB2, NUAK1, FCRL6, SVOP, FANCA, TCF12, STOML3, FMNL3, TRAF7, CAVIN1, RPL22, CBL, SLC2A8, SELENOS, TEAD3,
CNTN2, LUZP1, TRAK2, EFEMP2, KAT7, VOPP1, UFL1, XXYLT1, DHCR24, CHST7, SLC8A2, LSAMP, TMX4, HSD17B10, MID1, DDX51, BIN2, KCNE5, TSPAN4, PLEKHA8, EDA, DIP2B, SHC3, KCNQ3, ST8SIA3,
ING1, HSPA5, TAB1, COL20A1, NFASC, KRT80, MFRP, ARHGEF4, MIGA2, SF3B3, HPS1, S1PR3, SH3BP2, VSIG4, SLC12A3, CDX1, NDRG4, TNFSF14, SPR, ZNF136, ZNF341, TRDN, STIM1, SHISA5, TRAF1,
SESN2, AMT, LANCL3, SLC67A2, GPR176, PTK6, SETD2, PBX1, SYNC, TTC4, RHEBL1, RHPN1, SRRM3, MBTD1, ZNF286B, ZNF286A, KRT73, OBSL1, ZHX2, GFAP, ARL10, TBCEL, SLC17A2, KCNH4, FOXO3,
SPPL2B, PIP4P1, FUT6, NPLOC4, TRPM2, ALAD, AGBL4, LRIT1, VPS9D1, CNDP2, CDK5R1, HHIPL1, NDUFB4, MSN, GATA4, NAA20, KNCN, BSPRY, AQP6, POLR2F, STK16, SRC, IPO9, FXYD6-FXYD2, ZNFX1,
TAF1, NEK5, NRG2, ZMYND19, PPP6R3, ADRA1B, KLHL31, ZNF471, CCNF, TNFRSF10D, CAPN8, SDC3, PTPRF, TBC1D25, PFKFB2, TMEM222, GRK3, UQCR10, STARD7, FXYD2, NOL10, PPFIA4, ARHGAP32, LHX4, RAB20,
PQBP1, CCNL2, PPHLN1, LRRC8A, SCGN, RRM2, ARPP21, CD207, SLC35F2, ZFP41, TNFSF11, THAP3, RGS1, LYNX1, WNT3A, FKBP15, B4GALNT1, RHBDL3, WDR44, CCDC61, PDE6A, SLC39A13, ALKBH6, RAG1, SYNPO2L,
SH2D4B, AKT1, KDF1, LHFPL4, ZNF500, MMP24, PRDM12, GJB4, DBNL, TLCD3A, PHLPP2, ADCY1, KCNT1, ZNF304, CCP110, CAVIN4, CACFD1, MC1R, SYT2, MMP9, ALDOC, LTO1, SLC30A10, CLDN15, TIMM10,
ELP3, SYNPO, PTGES2, DRD2, VSIR, SARM1, TNPO2, GPR37L1, DGCR2, ZMIZ2, TBC1D1, TRAPPC3, DROSHA, MTCL2, B4GALT3, CELF5, ECE2, CTSD, GARRE1, ZFR2, LLPH, CCDC57, CWC25, KLF1, RAMP3,
SYS1, EP300, SNX20, FAM43A, FBXO3, C10orf90, NAXE, SCN4A, CARINH, MMACHC, TRH, C16orf82, PLA2G15, TAL1, ACIN1, GPR153, ZFP36L1, IL31, UQCRQ, REM1, TAFA2, MCM7, KDM3B, CHD3, TRPM8,
SIN3B, TMEM230, C19orf25, PRKAB1, STXBP1, MYO1D, MBLAC1, RAD51, CD300C, KRT72, IQCJ, COMMD7, ATG13, ALPG, BDKRB2, ATP1A3, CLEC12B, LIMS4, MALL, SPIRE2, ARHGEF3, APOBEC3H, PRRC2A, FAM169BP, TRNP1,
MARCO, GPR156, OTOA, FOXN1, ERGIC1, CSNK1A1L, ADAMTS15, ARHGEF37, CD209, SENP1, SLC7A6, KCNQ1, ZNF655, TSPAN11, PLEKHA2, POMGNT2, ZNF580, FAM86C1P, PISD, TP53AIP1, CYB561A3, NAA40, TFAP2C, PRRX2, LIMS3,
MSL3, PRC1, WDR77, OAS2, LAD1, OGFOD3, GIT1, SMCP, FAM234A, FOXP2, CEP250, ZNF577, KIAA1755, RBKS, ADGRA2, SNTA1, ITPK1, TEX35, COPS7A, MGAT3, ZNF772, MIS18BP1, NXN, SLC25A37, NECTIN4,
MS4A10, PDXK, ZC3HAV1, GSK3B, TAP2, PIMREG, UBOX5, HLA-DMA, SLC16A3, NUDT4, WNT4, MYCN, MVB12B, SPATA13, SLC34A1, PRKAR1A, SLC35D4, TUBA8, ASB7, CREB3L2, TCAIM, EEF2KMT, BRF2, WDR7, EGFLAM,
TGFBR3, TGOLN2, PNMA8B, NDRG2, SDK1, BAALC, XPNPEP2, ANGPT4, LINC01205, MIDEAS, NPC1L1, WFDC13, HMGCL, DNAAF11, CCN5, CELF1, CIRSR, GANAB, MAPT, VANGL2, EPAS1, EREG, YDJC, LARP6, SKIDA1,
KRTAP10-10
